GO term: L-histidine import across plasma membrane
Species: Mus musculus
Database: Gene Ontology annotations
Description: The directed movement of L-histidine from outside of a cell, across the plasma membrane and into the cytosol.
Identifier: GO:1903810
Synonyms: L-histidine import into cell
Parent terms: is a L-histidine transmembrane transport; is a amino acid import across plasma membrane
Aspect: biological process
Evidence codes: IDA direct assay; IEA electronic annotation; ISO sequence orthology

Genes annotated directly (2):
- Slc38a3 (solute carrier family 38, member 3): involved in, IDA PMID:15899884
- Slc7a1 (solute carrier family 7 (cationic amino acid transporter, y+ system), member 1): involved in, IEA; ISO
